Organism: Homo sapiens
Source: Harmonizome dataset HMDB Metabolites of Enzymes
Set type: metabolite
Association: protein-metabolite associations by manual literature curation
Measurement: association by literature curation

Genes (34):
APOA1 APOA4 APOA5 APOB APOC3 APOE CD36 CEL CES1 CETP CPT1A CPT1B CPT2 DGAT1 DGAT2 LIPA LIPC LIPE LIPF LIPG LPL MGLL MOGAT1 MOGAT2 MOGAT3
MTTP P4HB PLB1 PNLIP PNLIPRP1 PNLIPRP2 PNPLA3 PNPLA4 SLC27A1

Gene list: TG(18:1(11Z)/20:3(5Z,8Z,11Z)/20:1(11Z))
Link: http://www.hmdb.ca/metabolites/HMDB49326
